Disease: Axial spondyloarthritis
Species: Homo sapiens
Database: DisGeNET, all sources
UMLS: C3203547
Class: Disease or Syndrome

Score 0.1 to 0.3 (4):
- CRP (C-reactive protein)
- HLA-B (major histocompatibility complex, class I, B)
- IL17A (interleukin 17A)
- TNF (tumor necrosis factor)

Score below 0.1, mostly text-mined (63):
IL23A, CD74, ESR1, SOST, BTF3P11, HLA-C, TNFRSF11B, IL37, ACR, BMP2, CSF2, CTSK, DMD, FCN2, HLA-DRB1, IL9, JAK3, KRT7, RPSA, MRC1, MT-CO2, NFKB1, MAPK1, PSMD7, PTGS2,
SFTPD, SH3BP2, STAT4, TAL1, TLR2, TLR4, TNFAIP3, VIM, BEST1, FGF23, TNFSF11, TP63, ARHGEF2, CD163, SEC16A, RABEPK, LANCL1, COLEC10, EBNA1BP2, WDHD1, MMRN1, DKK1, TSKU, IL22, SCLY,
NSG2, IL17F, MAMDC4, ARMH1, CPP, IL31, MIR126, MIR146A, MIR17, MIR27A, MIR29A, MTCO2P12, H3P28
